Set: PMC2892459__F4
Species: Homo sapiens
Database: Harmonizome dataset PFOCR Pathway Figure Associations 2023
Description: Snapshots from the integrated macrophage pathway diagram (Pathway Figure Optical Character Recognition, )
Study: PMC2892459
Link: https://pfocr.wikipathways.org/figures/PMC2892459__F4.html
Set type: pathway

Genes (25):
CBLB, CFLAR, FAS, HK2, HLA-DOA, HLA-DOB, HLA-DPA1, HLA-DRA, IFNAR1, IFNB1, MAPK14, NHLRC1, PRKRA, PSMC1, PSMD1, PSMD11, PSMD13, PSMD2, PSMD4, PSMD7, SIAH2, TNF, TRIP12, TYK2, XIAP
